Calcium pyrophosphate deposition disease
Homo sapiens, Enrichr library DisGeNET

Set type: genes associated with a disease
Resource: https://www.disgenet.org

Genes (26):
NOTCH3, HLA-B, CDC73, SLC12A1, POMC, ANK1, SLC12A3, FXYD2, GALNT3, ALPL, ANKH, KCNJ1, HFE, GCM2, MEN1, TNFRSF11B, LMNA, DNAH8, ANXA5, WRN, AP2S1, ENPP1, PDGFRB, ATP7B, HLA-A,
KL
